positive regulation of lamellipodium morphogenesis
Gallus gallus, Gene Ontology annotations

Any process that activates or increases the frequency, rate or extent of lamellipodium morphogenesis.

Identifier: GO:2000394
Parent terms: is a positive regulation of developmental process; is a positive regulation of lamellipodium organization; is a regulation of lamellipodium morphogenesis
Regulates: positively regulates lamellipodium morphogenesis
Aspect: biological process
Evidence codes: IEA electronic annotation

Genes annotated directly: involved in, IEA (5):
CORO1B, ENPP2, RREB1, SRC, VIL1
